microRNA set: GO0033504 floor plate development
Species: Homo sapiens
Database: miEAA, miRWalk GO mature

microRNAs (5):
hsa-miR-17-5p, hsa-miR-192-5p, hsa-miR-20a-5p, hsa-miR-215-5p, hsa-miR-26b-5p
